Compound: 1-Aminocyclopropanecarboxylic acid
Species: Homo sapiens
Database: DSigDB
Evidence: text mining of abstracts

Genes named with it (3):
- ACSL1 (acyl-CoA synthetase long chain family member 1): PMID 21742672, 20689184, 22339729, 24065059, 23979970, 24148906
- ACACA (acetyl-CoA carboxylase alpha): PMID 20451287, 22284705, 21841180, 21051953, 19861652, 23134674
- ACO1 (aconitase 1): PMID 21911595, 20872166, 23076530, 24950439, 24950439, 21170714
